PAT complex
Schizosaccharomyces pombe, Gene Ontology annotations

A transmembrane protein complex located in the endoplasmic reticulum (ER) involved in the correct folding of multipass membrane proteins in the ER membrane. In human, the substrate-binding Asterix (PAT10, WDR83OS) forms an obligate heterodimer with CCDC47.

Identifier: GO:0160005
Parent terms: is a membrane protein complex; is a endoplasmic reticulum protein-containing complex; part of endoplasmic reticulum membrane
Aspect: cellular component
Evidence codes: TAS traceable author statement

Genes annotated directly (2):
- pat10 (protein pat10): part of, TAS PMID:32814900
- SPOM_SPBC2G5.01 (Ca(2+) binding protein): part of, TAS PMID:32814900
